GO term: mRNA transcription by RNA polymerase II
Species: Drosophila melanogaster
Database: Gene Ontology annotations
Description: The cellular synthesis of messenger RNA (mRNA) from a DNA template by RNA polymerase II, originating at an RNA polymerase II promoter.
Identifier: GO:0042789
Synonyms: mRNA transcription from Pol II promoter; mRNA transcription from RNA polymerase II promoter
Parent terms: is a transcription by RNA polymerase II; is a mRNA transcription
Aspect: biological process
Evidence codes: IBA biological aspect of ancestor; IDA direct assay; IMP mutant phenotype

Genes annotated directly (7):
- Ada2b (transcriptional Adaptor 2b): acts upstream of, IMP PMID:19740772
- Polr2A (RNA polymerase II subunit A): involved in, IBA
- Tbp (TATA binding protein): involved in, IDA PMID:24958592; IDA PMID:8943346
- TfIIB (Transcription factor IIB): involved in, IDA PMID:1644295
- TfIIEalpha (Transcription factor IIEalpha): involved in, IDA PMID:9012800
- TfIIEbeta (Transcription factor IIEbeta): involved in, IDA PMID:9012800
- Trf2 (TATA box binding protein-related factor 2): involved in, IDA (has input RpLP0; has input RpLP1; has input RpLP2; has input RpS15; has input RpS5b) PMID:24958592
